GO term: DNA recombination
Species: Aspergillus nidulans FGSC A4
Database: Gene Ontology annotations
Description: Any process in which a new genotype is formed by reassortment of genes resulting in gene combinations different from those that were present in the parents. In eukaryotes genetic recombination can occur by chromosome assortment, intrachromosomal recombination, or nonreciprocal interchromosomal recombination. Interchromosomal recombination occurs by crossing over. In bacteria it may occur by genetic transformation, conjugation, transduction, or F-duction.
Identifier: GO:0006310
Parent terms: is a DNA metabolic process
Child terms with annotated genes: recombinational repair (52); mitotic recombination (11); DNA transposition (9); homologous recombination (22); DNA strand invasion (6)
Aspect: biological process
Evidence codes: IBA biological aspect of ancestor; IEA electronic annotation

Genes annotated directly: involved in, IEA (29):
- ANIA_00582 (putative replication factor-a protein)
- ANIA_01237 (recombinase RAD51)
- ANIA_02087 (protein musN)
- ANIA_02616 (uncharacterized protein)
- ANIA_02635 (uncharacterized protein)
- ANIA_02670 (uncharacterized protein)
- ANIA_03546 (uncharacterized protein)
- ANIA_04289 (uncharacterized protein)
- ANIA_04432 (putative RecQ family helicase RecQ)
- ANIA_04710 (Smc5-Smc6 complex subunit NSE4)
- ANIA_04883 (putative DNA ligase I)
- ANIA_05253 (uncharacterized protein)
- ANIA_06069 (DNA ligase (ATP) CDC9)
- ANIA_06728 (uncharacterized protein)
- ANIA_06827 (putative ssDNA binding protein Ssb3)
- ANIA_06891 (mitochondrial 54S ribosomal protein mL67)
- ANIA_07423 (replication factor A subunit protein RFA1)
- ANIA_08014 (ATP dependent DNA ligase domain protein)
- ANIA_10145 (putative DNA repair protein (Rad57))
- ANIA_10256 (uncharacterized protein)
- ANIA_10632 (uncharacterized protein)
- ANIA_10649 (uncharacterized protein)
- ANIA_10846 (uncharacterized protein)
- ku80
- lig4
- pif1
- radC
- slx1
- slx4 (protein slx4)

Genes annotated directly: involved in, IBA (6):
ANIA_00076 ANIA_03035 ANIA_03186 ANIA_04555 ANIA_05216 fen1

Further genes annotated to more specific terms (59):
- ANIA_07499 (putative sister chromatid cohesion protein Mis4)
- ANIA_00957 (uncharacterized protein)
- ANIA_03797 (ATP-dependent helicase)
- ANIA_03372 (protein scaA)
- ANIA_07994 (MCM DNA helicase complex subunit MCM5)
- ANIA_00228 (MCM DNA helicase complex subunit MCM6)
- ANIA_05406 (DNA topoisomerase 2)
- ANIA_03450 (serine/threonine protein kinase CDC7)
- ANIA_02739 (DEAD/DEAH box helicase)
- psf2 (DNA replication protein PSF2)
- ANIA_10415 (DNA repair protein SMC6)
- ANIA_00872 (DNA replication initiation factor CDC45)
- ANIA_10322 (putative Rad51 family DNA repair protein)
- uvsH
- ANIA_01245 (proteasome regulatory particle lid subunit SEM1)
- ANIA_00855 (DEAD/DEAH box helicase)
- ANIA_08742 (DNA repair ATPase SMC5)
- psf1
- ANIA_02973 (DEAD/DEAH box helicase)
- ANIA_09092 (uncharacterized protein)
- adaB (chromatin-binding transcription regulator ADA2)
- ANIA_05483 (DEAD/DEAH box helicase)
- ANIA_10677 (DNA-dependent ATPase RAD54)
- atrA (protein kinase MEC1)
- msh3 (mismatch repair protein MSH3)
- ANIA_04752 (uncharacterized protein)
- ANIA_05514 (putative DEAD/DEAH box DNA helicase (Mer3))
- ANIA_10497 (MCM DNA helicase complex subunit MCM3)
- ANIA_01843 (putative GAJ protein)
- mus81
- ANIA_03446 (putative TBP interacting domain protein)
- ANIA_03062 (protein pcpA)
- ANIA_01928 (uncharacterized protein)
- ANIA_02214 (WD40 repeat domain-containing protein)
- ANIA_01221 (uncharacterized protein)
- ANIA_06070 (MCM DNA helicase complex subunit MCM4)
- ANIA_06616 (protein nuvG)
- ANIA_02491 (MCM DNA helicase complex subunit MCM2)
- ANIA_10240 (SUMO ligase MMS21)
- ANIA_02278 (putative RSC complex subunit (Sth1))
- ANIA_10621 (mismatch repair ATPase MSH2)
- sld5 (putative GINS DNA replication complex subunit Sld5)
- ANIA_04789 (DNA-directed DNA polymerase zeta catalytic subunit REV3)
- ANIA_00556 (MRX complex nuclease subunit)
- ANIA_07465 (kleisin alpha)
- skpA (SCF ubiquitin ligase subunit skpA)
- ANIA_08259 (putative meiosis-specific topoisomerase Spo11)
- ANIA_06261 (uncharacterized protein)
- ANIA_03619 (MRX complex DNA-binding subunit)
- ANIA_05992 (mini-chromosome maintenance complex protein 7)
- ANIA_00598 (CENP-S family protein)
- ANIA_06878 (uncharacterized protein)
- ANIA_10181 (uncharacterized protein)
- ANIA_04331 (DNA repair protein RAD10)
- ANIA_00103 (uncharacterized protein)
- ANIA_08713 (ssDNA endodeoxyribonuclease RAD1)
- ANIA_10017 (WD repeat protein)
- mph1 (3'-5' DNA helicase)
- ANIA_05092 (uncharacterized protein)
